anandamide 14,15 epoxidase activity
Macaca mulatta, Gene Ontology annotations

Catalysis of the reaction: N-(5Z,8Z,11Z,14Z-eicosatetraenoyl)-ethanolamine + O2 + reduced [NADPH--hemoprotein reductase] = H+ + H2O + N-(14,15-epoxy-5Z,8Z,11Z-eicosatrienoyl)-ethanolamine + oxidized [NADPH--hemoprotein reductase].

Identifier: GO:0062189
Parent terms: is a anandamide epoxidase activity
Aspect: molecular function
Evidence codes: IEA electronic annotation

Genes annotated directly (1):
- CYP4X1 (cytochrome P450 family 4 subfamily X member 1): enables, IEA
